Organism: Homo sapiens
Source: LncTarD (part 2 of 2)

Positively regulated targets, continued:
- MT-CO2 (mitochondrially encoded cytochrome c oxidase II): Cholestatic liver injury, macrophage polarization(+); PMID 31940841
- ID2 (inhibitor of DNA binding 2): Acute myeloid leukemia, ceRNA(miR-19a);ceRNA(miR-19b), cell proliferation(+); PMID 28765931
- AGTR1 (angiotensin II receptor type 1): Pulmonary hypertension, ceRNA(let-7b), cell proliferation(+); PMID 30547791
- ESR1 (estrogen receptor 1): Estrogen-receptor positive breast cancer, chemoresistance(+); PMID 30497079
- PI3K: Pre-eclampsia, cell invasion(+);cell autophagy(+); PMID 29522949
- PIK3R3 (phosphoinositide-3-kinase regulatory subunit 3): Parkinson's disease, ceRNA(miR-585-3p), apoptosis process(+);; PMID 32356199
- CDK5 (cyclin dependent kinase 5): Neuropathic pain, ceRNA(miR-196a-5p), inflammatory response(+); PMID 32903807
- MACC1 (MET transcriptional regulator MACC1): Non-small cell lung cancer, cell migration(+);cell invasion(+); PMID 27607135
- miR-675-5p: Malignant glioma, host, cell growth(+); PMID 27981546
- TDG (thymine DNA glycosylase): Oxidative damage, ceRNA(miR-29a), cell viability(-);cell proliferation(-);apoptosis process(-); PMID 31282110
- SATB2 (SATB homeobox 2): Bone disease, ceRNA(miR-140-5p), cell differentiation(+); PMID 32345782
- EPCAM (epithelial cell adhesion molecule): Liver fibrosis, transcriptional regulation, fibrotic(+); PMID 28407375
- CDK14 (cyclin dependent kinase 14): Pancreatic ductal adenocarcinoma, ceRNA(miR-194), cell proliferation(+);cell migration(+);WNT signaling pathway(+); Pancreatic ductal adenocarcinoma, ceRNA(miR-194), cell proliferation(+);cell migration(+); PMID 32257946, 30474270
- SNAI2 (snail family transcriptional repressor 2): Cancer, cell metastasis(+); PMID 24703882
- MED12/HMGA2: Uterine fibroid, DNA methylation, cell proliferation(+); PMID 31089260
- PPARG (peroxisome proliferator activated receptor gamma): Nonalcoholic fatty liver disease, ceRNA(miR-130a), hepatic lipid homeostasis(+); PMID 31064820
- SOX8 (SRY-box transcription factor 8): Acute myocardial infarction, ceRNA(miR-139), cell injury(-);PI3K/AKT/mTOR signaling pathway(+); PMID 29179202
- TET1 (tet methylcytosine dioxygenase 1): Cardiovascular system disease, ceRNA(miR-let-7), TGF-beta signaling pathway(+); PMID 32374060
- MAPK1 (mitogen-activated protein kinase 1): Non-small cell lung cancer, cell migration(+);cell invasion(+); Hepatocellular carcinoma, ceRNA(miR-193b), cell invasion(+);prognosis;epithelial to mesenchymal transition(+);cell stemness(+); PMID 27607135, 31705929
- COL1A1 (collagen type I alpha 1 chain): Idiopathic pulmonary fibrosis, ceRNA(miR-196a), fibrotic(+); Oral submucous fibrosis, ceRNA(miR-29b), fibrotic(-); PMID 29411215, 33672311
- SOX6 (SRY-box transcription factor 6): Cardiovascular system disease, ceRNA(miR-19b), cell proliferation(-);apoptosis process(+); PMID 30188595, 27895893
- CDK6 (cyclin dependent kinase 6): Oral cavity cancer, ceRNA(miR-107), cell invasion(+);cell migration(+); PMID 31512829
- IGF2BP3 (insulin like growth factor 2 mRNA binding protein 3): Endometrial cancer, cell migration(+);cell invasion(+); Ovarian cancer, cell migration(+);cell invasion(+); PMID 25088204
- ABCG2 (ATP binding cassette subfamily G member 2 (JR blood group)): Malignant glioma, chemoresistance(-); PMID 27366087

Negatively regulated targets (42):
- FUT4 (fucosyltransferase 4): Embryonic carcinoma, pluripotency(+);tumorigenesis(+); PMID 26415227
- miR-106a-5p: Osteoarthritis, sponge, cell proliferation(-);apoptosis process(+); PMID 31894109
- MIR152 (microRNA 152): Malignant glioma, sponge, cell proliferation(+);cell invasion(+); Polyp of corpus uteri, cancer progression(-); PMID 29422115, 30659641
- PRKAA1 (protein kinase AMP-activated catalytic subunit alpha 1): Gastric cancer, cell invasion(+);cell migration(+);chemosensitivity(-); PMID 30192003
- MIR130B (microRNA 130b): Atherosclerosis, sponge, inflammatory response(+);adipogenesis(+); PMID 29172088
- NKD1 (NKD inhibitor of Wnt signaling pathway 1): Glioblastoma, histone modification, tumorigenesis(+); PMID 29643989
- RUNX1 (RUNX family transcription factor 1): Gastric cancer, host(miR-675), cell proliferation(+);cell invasion(+); PMID 26931432, 24388988
- miR-181a: Cancer, cell viability(+);cell migration(+);MAPK signaling pathway(+); PMID 31267802
- MIRLET7C (microRNA let-7c): Breast cancer, sponse, WNT signaling pathway(-); PMID 30338598
- MIR143 (microRNA 143): Retinoblastoma, cell viability(+);cell migration(+);cell invasion(+); PMID 30551533
- IRS1 (insulin receptor substrate 1): Thyroid cancer, cell viability(-);cell migration(-);cell invasion(-); PMID 29332545
- MIR141 (microRNA 141): Gastric cancer, sponge, cell proliferation(+);apoptosis process(-); PMID 30447342
- TP53 (tumor protein p53): Urinary bladder cancer, host(miR-675), cell proliferation(+); Ischaemic stroke, transcriptional regulation, cancer progression(-); Hepatocellular carcinoma, apoptosis process(-); Skin squamous cell carcinoma, cell proliferation(+);epithelial to mesenchymal transition(+);cell migration(+);cell invasion(+);apoptosis process(-); Non-small cell lung cancer, cell proliferation(+);apoptosis process(-); PMID 26198047, 31102753, 32485786, 33649811, 31219199
- PPP1CA (protein phosphatase 1 catalytic subunit alpha): Hcc bone metastasis, cell metastasis(+); PMID 33615520
- COQ8B (coenzyme Q8B): Nephrotic syndrome, cancer progression(+); PMID 32489187
- MIR484 (microRNA 484): Lung cancer, sponge, epithelial to mesenchymal transition(+); Lung cancer, sponse, cell proliferation;cell invasion;cell metastasis;apoptosis process; Lung cancer, sponse, epithelial to mesenchymal transition(+); PMID 29219208, 30417217
- MIR22 (microRNA 22): Hepatocellular carcinoma, sponge, cell proliferation(+); PMID 34869051
- let-7: Endometrial cancer, cell migration(+);cell invasion(+); Ovarian cancer, cell migration(+);cell invasion(+); PMID 25088204
- CALN1 (calneuron 1): Gastric cancer, interact with protein, tumorigenesis(+);cell metastasis(+); PMID 24810858
- GTF2H1 (general transcription factor IIH subunit 1): Hepatocellular carcinoma, cell injury(+);cell autophagy(+);PI3K/AKT/mTOR signaling pathway(-); PMID 31196153
- REXO2 (RNA exonuclease 2): Nasopharynx carcinoma, ceRNA(miR-675-5p), cell invasion(+);cell metastasis(+); PMID 31677258
- CBL (Cbl proto-oncogene): Breast cancer, host(miR-675-5p), chemosensitivity(-);cell viability(+);apoptosis process(-);tumorigenesis(+);cell metastasis(+); PMID 29145193
- PIK3CA (phosphatidylinositol-4,5-bisphosphate 3-kinase catalytic subunit alpha): Hepatocellular carcinoma, cell injury(+);cell autophagy(+);PI3K/AKT/mTOR signaling pathway(-); PMID 31196153
- DSG1 (desmoglein 1): Skin disease, ceRNA(miR-130b-3p), cell differentiation(+); PMID 29192645
- miR-29a-3p: Atrial fibrillation, sponge, cell proliferation(+); PMID 34887365
- miR-29b-3p: Atrial fibrillation, sponge, cell proliferation(+); PMID 34887365
- MIR21 (microRNA 21): Non-small cell lung cancer, sponge, prognosis(-); PMID 28799568
- MIR107 (microRNA 107): Non-small cell lung cancer, cell cycle(+); Lung cancer, sponse, cell proliferation;cell invasion;cell metastasis;apoptosis process; PMID 26722426, 30417217
- PPP2CA (protein phosphatase 2 catalytic subunit alpha): Hcc bone metastasis, cell metastasis(+); PMID 33615520
- SNORA7A (small nucleolar RNA, H/ACA box 7A): Osteosarcoma, tumorigenesis(-); PMID 33519915
- EIF4EBP1 (eukaryotic translation initiation factor 4E binding protein 1): Pituitary cancer, phosphorylation, cell proliferation(+);cell growth(+); Pituitary adenoma, phosphorylation, cancer progression(-);cell proliferation(-); PMID 30397197, 31369093
- miR-140-5p: Osteoarthritis, apoptosis process(+);cell proliferation(-); PMID 32576007
- miR-194-5p: Colorectal adenocarcinoma, sponge, epithelial to mesenchymal transition(+); PMID 30278464
- MIR140 (microRNA 140): Pulmonary fibrosis, cancer progression(+); PMID 30988156
- let-7a: Thyroid cancer, prognosis(-); PMID 28655518
- PMAIP1 (phorbol-12-myristate-13-acetate-induced protein 1): Estrogen-receptor positive breast cancer, histone modification, chemoresistance(+); PMID 27845892
- DUX4 (double homeobox 4): Facioscapulohumeral muscular dystrophy, ceRNA(miR-675), apoptosis process(+); PMID 34880230
- NOTCH1 (notch receptor 1): Aortic valve stenosis, transcriptional regulation, biomineral tissue development(+); Ischaemic stroke, cancer progression(-); PMID 27789555, 31102753
- IL2 (interleukin 2): Systemic lupus erythematosus, sponge, cell cycle(-);cell proliferation(-); PMID 34130625
- TGFBI (transforming growth factor beta induced): Prostate cancer, cell metastasis(-); PMID 24988946
- MIRLET7B (microRNA let-7b): Temporal lobe epilepsy, sponge, apoptosis process(+); PMID 29795132
- miR-193b-3p: Aortic dissection, sponge, cancer progression(+); PMID 33403385

Targets reported both ways (13):
- VIM (vimentin): Malignant glioma, chemoresistance(+);epithelial to mesenchymal transition(+);WNT/beta-catenin signaling pathway(+); Esophagus squamous cell carcinoma, cell proliferation(+);cell metastasis(+); Colorectal cancer, ceRNA(miR-138;miR-200a), epithelial to mesenchymal transition(+); PMID 29391808, 27247022, 26068968
- CDH1 (cadherin 1): Malignant glioma, chemoresistance(+);epithelial to mesenchymal transition(+);WNT/beta-catenin signaling pathway(+); Urinary bladder cancer, transcriptional regulation, cell metastasis(+); Esophagus squamous cell carcinoma, cell proliferation(+);cell metastasis(+); Gastric cancer, cell migration(+);cell invasion(+); Embryonic carcinoma, pluripotency(+);tumorigenesis(+); Cancer, cell metastasis(+); Lung adenocarcinoma, transcriptional regulation, cell proliferation(+);cell migration(+);cell invasion(+);apoptosis process(-);epithelial to mesenchymal transition(+); PMID 29391808, 23354591, 29614625, 27247022, 26774144, 26415227, 24703882, 31317666
- EZH2 (enhancer of zeste 2 polycomb repressive complex 2 subunit): Oral squamous cell carcinoma, ceRNA(miR-138), cell proliferation(+);cell invasion(+); Nasopharynx carcinoma, ceRNA(miR-630), cell invasion(+); Urinary bladder cancer, interact with protein, cell metastasis(+); Glioblastoma, interact with protein, tumorigenesis(+); Estrogen-receptor positive breast cancer, interact with protein, chemoresistance(+); Esophageal cancer, cell proliferation(+);cell metastasis(+);cell migration(+);cell invasion(+);epithelial to mesenchymal transition(+); PMID 29344674, 27040767, 23354591, 29614625, 29643989, 27845892, 31102664
- HMGA2 (high mobility group AT-hook 2): Pancreatic cancer, ceRNA(let-7), cell metastasis(+); Endometrial cancer, cell migration(+);cell invasion(+); Ovarian cancer, cell migration(+);cell invasion(+); Biliary atresia, ceRNA(let-7), cell proliferation(+);fibrotic(+); PMID 24055342, 17437991, 24920070, 25088204, 31063660
- AKT1 (AKT serine/threonine kinase 1): Pre-eclampsia, cell invasion(+);cell autophagy(+); Hepatocellular carcinoma, cell injury(+);cell autophagy(+);PI3K/AKT/mTOR signaling pathway(-); PMID 29522949, 31196153
- E2F1 (E2F transcription factor 1): Pancreatic ductal adenocarcinoma, cell proliferation(+); Clear cell renal cell carcinoma, ceRNA(miR-29a-3p), cell migration(+);cell invasion(+); Colorectal cancer, cell proliferation(+);cell migration(+); PMID 27573434, 29344285, 29214011, 27789274
- MMP9 (matrix metallopeptidase 9): Esophagus squamous cell carcinoma, cell proliferation(+);cell metastasis(+); Cancer, cell viability(+);cell migration(+);MAPK signaling pathway(+); Gastric cancer, cell invasion(+);cell migration(+);chemosensitivity(-); PMID 27247022, 31267802, 30192003
- miR-675: Prostate cancer, cell metastasis(-); Malignant glioma, host, cell invasion(+); Cancer, cell metastasis(+); Malignant glioma, cancer progression(+); Skin squamous cell carcinoma, cell proliferation(+);epithelial to mesenchymal transition(+);cell migration(+);cell invasion(+);apoptosis process(-); Non-small cell lung cancer, cell proliferation(+);apoptosis process(-); PMID 24988946, 24466011, 24703882, 31468534, 33649811, 31219199
- STAT3 (signal transducer and activator of transcription 3): Breast cancer, ceRNA(miR-93-5p), cell proliferation(+); Lung cancer, ceRNA(miR-29b-3p), epithelial to mesenchymal transition(+);cell viability(+);cell proliferation(+);apoptosis process(-); Esophageal cancer, cell proliferation(+);cell metastasis(+);cell migration(+);cell invasion(+);epithelial to mesenchymal transition(+); PMID 30256448, 30747209, 31102664
- MTOR (mechanistic target of rapamycin kinase): Pre-eclampsia, cell invasion(+);cell autophagy(+); Keloid, cell proliferation(+); Malignant glioma, phosphorylation, apoptosis process(-);cell migration(-);cell invasion(-);cell autophagy(-); Hepatocellular carcinoma, cell injury(+);cell autophagy(+);PI3K/AKT/mTOR signaling pathway(-); PMID 29522949, 27698867, 33661803, 31196153
- BCL2 (BCL2 apoptosis regulator): Cholangiocarcinoma, ceRNA(miR-612), cell proliferation(+);cell migration(+);cell invasion(+); Hepatocellular carcinoma, cell injury(+);cell autophagy(+);PI3K/AKT/mTOR signaling pathway(-); PMID 32505707, 31196153
- ABCB1 (ATP binding cassette subfamily B member 1): Breast cancer, chemoresistance(+); Malignant glioma, chemoresistance(-); Hepatocellular carcinoma, DNA methylation, chemoresistance(+); PMID 29190892, 27366087, 17297456
- VDR (vitamin D receptor): Colon cancer, ceRNA(miR-675-5p), chemoresistance(+); Diabetes mellitus, ceRNA(miR-675), cancer progression(+); PMID 28189050, 30815865

Targets, other relation (2):
- PRC2: Heart failure, interact with protein, cancer progression(-); PMID 32657324
- PTBP1 (polypyrimidine tract binding protein 1): Fatty liver disease, interact with protein, steatosis(+);hepatic lipid homeostasis(+); PMID 29140550

Regulator (lncRNA or gene): H19 (H19 imprinted maternally expressed transcript)
